Brettanomyces nanus: curated Gene Ontology annotations
Source: UniProt-GOA
Evidence codes: ISS sequence or structural similarity

mitochondrial inner membrane (cellular component, GO:0005743)
- COX2 (Cytochrome c oxidase subunit 2): located in, ISS

cytochrome-c oxidase activity (molecular function, GO:0004129)
- COX2: enables, ISS
